Guide to Pharmacology Chemical Ligands of Receptors
Organism: Homo sapiens
Source: Harmonizome
Chemical ligand-receptor interactions curated by experts

## dacomitinib
Genes: EGFR, ERBB2, ERBB4

## T0156
Genes: PDE5A

## rolipram
Genes: PDE4A, PDE4B, PDE4C, PDE4D

## T134
Genes: CXCR4

## FK 224
Genes: TACR1, TACR3

## bexarotene
Genes: RXRA, RXRB, RXRG

## T-226296
Genes: MCHR1

## MRS1065
Genes: ADORA1, ADORA2A

## SEAP-XCL1
Genes: XCR1

## BILL 260
Genes: LTB4R

## QX-314
A monocarboxylic acid amide that has formula C16H27N2O. (Chemical Entities of Biological Interest Ontology, CHEBI_46937)
Genes: KCNJ6

## bupranolol
Genes: ADRB1, ADRB2, ADRB3

## S-14671
Genes: HTR1A

## capsaicin
A capsaicinoid that has formula C18H27NO3. (Chemical Entities of Biological Interest Ontology, CHEBI_3374)
Genes: CFTR, KCNA1, KCNA7, KCNC1, TRPV1

## nisoxetine
A secondary amino compound that is N-methyl-3-phenylpropan-1-amine substitued at position 3 by a 2-methoxyphenoxy group. (Chemical Entities of Biological Interest Ontology, CHEBI_73410)
Genes: SLC6A2

## FUB 349
Genes: HRH3

## MRS2179
Genes: P2RY1

## U75302
Genes: LTB4R

## T21/DP107
Genes: FPR2

## MRK016
Genes: GABRA1, GABRA2, GABRA3, GABRA5

## MT1
Genes: CHRM1, CHRM4

## exendin-(9-39)
Genes: GLP1R

## L-168 049
Genes: GCGR

## diprenorphine
A morphinane alkaloid that has formula C26H35NO4. (Chemical Entities of Biological Interest Ontology, CHEBI_4650)
Genes: OPRD1, OPRK1, OPRM1

## ABS-201
Genes: NTSR1

## teniposide
Genes: TOP2A

## octopamine
Octopamine is a biogenic phenylethanolamine, which has been found to act as a neurotransmitter, neurohormone or neuromodulator in invertebrates. (Chemical Entities of Biological Interest Ontology, CHEBI_17134)
Genes: TAAR1

## T140
Genes: CXCR4

## BP-CCL3
Genes: CCR1, CCR5

## S36077
Genes: MCHR1

